Gamstorp-Wohlfart syndrome
Caenorhabditis elegans, Alliance of Genome Resources disease annotations

A syndrome characterized by progressive weakness and atrophy of muscles in feet, legs and hands. In some patients the syndrome also causes decreased sensitivity to touch, heat or cold, particularly in the lower arms or legs.

Identifier: DOID:0050526
Synonyms: acquired neuromyotonia; AUTOSOMAL RECESSIVE AXONAL NEUROPATHY WITH NEUROMYOTONIA; autosomal recessive neuromyotonia and axonal neuropathy; continuous muscle activity syndrome; Continuous Myokymia; continuous myokymias
Parent terms: is a muscular disease; is a syndrome
Evidence codes: IEA electronic annotation

Associated genes (1):
- hint-1 (Histidine triad nucleotide-binding protein 1): implicated via orthology, IEA based on HINT1 (Hsa), HNT1 (Sce)
